osteoclast fusion
Macaca mulatta, Gene Ontology annotations

The plasma membrane fusion process that results in fusion of mononuclear osteoclasts to form a multinuclear osteoclast.

Identifier: GO:0072675
Parent terms: is a syncytium formation by cell-cell fusion; part of multinuclear osteoclast differentiation
Aspect: biological process
Evidence codes: IBA biological aspect of ancestor; IEA electronic annotation

Genes annotated directly (4):
- DCSTAMP (dendrocyte expressed seven transmembrane protein): involved in, IBA; IEA
- SH3PXD2A (SH3 and PX domains 2A): involved in, IEA
- TCTA (T cell leukemia translocation altered): involved in, IEA; IBA
- CD81 (CD81 molecule): involved in, IEA
